GO term: L-histidine catabolic process
Species: Danio rerio
Database: Gene Ontology annotations
Description: The chemical reactions and pathways resulting in the breakdown of L-histidine.
Identifier: GO:0006548
Synonyms: histidine breakdown; histidine catabolism; histidine degradation
Parent terms: is a amino acid catabolic process; is a aromatic amino acid catabolic process; is a imidazole-containing compound catabolic process; is a proteinogenic amino acid catabolic process
Aspect: biological process
Evidence codes: IBA biological aspect of ancestor; IEA electronic annotation

Genes annotated directly (3):
- amdhd1 (amidohydrolase domain containing 1): involved in, IEA; IBA
- hal (histidine ammonia-lyase): involved in, IEA
- hdc (histidine decarboxylase): involved in, IBA
